# L-allo-threonine aldolase activity

Organism: Gallus gallus
Source: Gene Ontology annotations
Aspect: molecular function
Evidence codes: IBA biological aspect of ancestor; IEA electronic annotation

Catalysis of the reaction: L-allo-threonine = glycine + acetaldehyde.

Genes annotated directly (1):
- LOC101747660 (uncharacterized LOC101747660): enables, IBA; IEA

Identifier: GO:0008732
Synonyms: L-allo-threonine acetaldehyde-lyase activity
Parent terms: is a threonine aldolase activity
